microRNA set: Hypertrophy Left Ventricular
Species: Homo sapiens
Database: miEAA, MNDR precursor

microRNAs (139):
hsa-mir-1285-1, hsa-mir-663a, hsa-mir-550a-1, hsa-mir-19b-1, hsa-mir-92a-2, hsa-mir-450a-1, hsa-mir-128-2, hsa-mir-450a-2, hsa-mir-101-2, hsa-mir-941-3, hsa-mir-129-2, hsa-mir-548a-3, hsa-let-7a-1, hsa-mir-92a-1, hsa-mir-105-2, hsa-mir-101-1, hsa-mir-125b-1, hsa-mir-550b-2, hsa-mir-151a, hsa-mir-9-2, hsa-mir-548d-2, hsa-mir-29b-1, hsa-mir-29b-2, hsa-mir-1285-2, hsa-mir-1302-4,
hsa-mir-138-1, hsa-mir-105-1, hsa-mir-509-1, hsa-mir-218-2, hsa-mir-30c-2, hsa-mir-516b-1, hsa-mir-376a-1, hsa-mir-515-2, hsa-let-7a-2, hsa-mir-181a-1, hsa-mir-512-2, hsa-mir-16-1, hsa-mir-153-2, hsa-mir-129-1, hsa-mir-320d-2, hsa-mir-519a-1, hsa-mir-941-4, hsa-mir-199a-1, hsa-mir-196a-1, hsa-mir-514a-1, hsa-mir-512-1, hsa-mir-124-2, hsa-mir-103a-2, hsa-mir-519a-2, hsa-mir-320b-2,
hsa-mir-181b-2, hsa-mir-1302-3, hsa-mir-3130-2, hsa-let-7f-1, hsa-mir-181b-1, hsa-mir-181a-2, hsa-mir-3179-1, hsa-mir-135a-2, hsa-mir-320b-1, hsa-mir-26a-1, hsa-mir-1-1, hsa-mir-513a-1, hsa-mir-1302-6, hsa-mir-376a-2, hsa-mir-153-1, hsa-mir-26a-2, hsa-mir-30c-1, hsa-mir-514a-3, hsa-mir-24-2, hsa-mir-124-1, hsa-mir-518a-1, hsa-mir-451a, hsa-mir-194-2, hsa-mir-1972-1, hsa-mir-7-1,
hsa-mir-550a-3, hsa-mir-320c-2, hsa-mir-103b-2, hsa-mir-3179-3, hsa-let-7a-3, hsa-mir-516a-2, hsa-mir-218-1, hsa-mir-516a-1, hsa-mir-194-1, hsa-mir-9-3, hsa-mir-24-1, hsa-let-7f-2, hsa-mir-1302-5, hsa-mir-196a-2, hsa-mir-16-2, hsa-mir-371a, hsa-mir-320d-1, hsa-mir-1302-2, hsa-mir-526a-1, hsa-mir-128-1, hsa-mir-941-1, hsa-mir-550a-2, hsa-mir-329-2, hsa-mir-548d-1, hsa-mir-7-2,
hsa-mir-509-2, hsa-mir-516b-2, hsa-mir-526a-2, hsa-mir-550b-1, hsa-mir-378d-2, hsa-mir-664a, hsa-mir-548a-2, hsa-mir-320c-1, hsa-mir-138-2, hsa-mir-103b-1, hsa-mir-514a-2, hsa-mir-513a-2, hsa-mir-1233-1, hsa-mir-125b-2, hsa-mir-103a-1, hsa-mir-1302-8, hsa-mir-199a-2, hsa-mir-203a, hsa-mir-1302-1, hsa-mir-3130-1, hsa-mir-518a-2, hsa-mir-124-3, hsa-mir-1233-2, hsa-mir-521-1, hsa-mir-135a-1,
hsa-mir-1-2, hsa-mir-521-2, hsa-mir-9-1, hsa-mir-3179-2, hsa-mir-19b-2, hsa-mir-1302-7, hsa-mir-515-1, hsa-mir-1184-1, hsa-mir-486-1, hsa-mir-548a-1, hsa-mir-7-3, hsa-mir-509-3, hsa-mir-378d-1, hsa-mir-329-1
